NCIH1838
Homo sapiens, Harmonizome dataset CCLE Cell Line Gene Expression Profiles

disease: adenocarcinoma; non-small cell lung cancer (Cell Line Ontology, CLO_0008023)

Set type: cell line
Association: gene-cell line associations by differential expression of gene across cell lines
Measurement: gene expression by microarray

High expression (257):
LAMA3, ZDHHC4, NEK1, NAA15, CEP250, FAM220A, EYS, NOCT, TIMM9, ELMOD2, CALM2, TTLL11, TNRC18, NDUFC1, GET4, PON3, RAC1, GMFB, INTS1, TAF13, SNAPC1, VSX1, OCIAD1, AP2B1, PDYN,
TMEM192, SH3RF1, MRM2, EIF2AK1, UBB, PGBD1, GLRB, LEP, TRIP4, NAF1, LOC145783, ZFP41, SMIM2-AS1, KIAA0586, TMEM184A, TNFSF12, TRMT5, DNAAF5, EIF3B, ADORA2B, MMP27, COL28A1, THNSL2, LOC100505515, TSLIG2,
SLCO2A1, ROPN1L, SLC6A1, LOC100505478, ACAT1, PPID, UQCC1, SNX13, GUF1, KBTBD3, TMEM255A, PALS2, TRAV5, ALKBH8, WIPI2, IDS, SMIM10, SPMIP4, ACTR10, SETD7, IL9, CCDC126, WFDC10B, LOC541472, MALSU1,
SEC61G, TPD52L2, PRIMPOL, KRTAP4-1, LOC100505716, MAMLD1, AASDH, UBL7, GPRIN2, NUP42, ZSCAN12, STK31, PSMG3, MAP2K1, RNF216, F13A1, FNTA, TERB2, TRIO, SEPSECS, RASL12, LPCAT1, SPINK2, DDIAS, PSMA3,
WDR89, ZGPAT, BRDT, ELFN2, SFTPB, USP42, WFDC3, NFXL1, LINC00477, RPH3AL, KICS2, HRH4, PRPSAP2, KANSL1-AS1, COX4I2, C2CD3, C1QTNF9, DEFB121, EXOC1, ZFAND2A, LINC00612, EGFR, PRCP, SLC38A10, MIOS,
TMEM144, OR7A10, PAWR, CATSPERZ, LOC100507065, NGRN, VEGFA, CXorf58, FLII, KLHL7, POLR2B, DUSP12, LOC728613, PPP1R2C, SCOC, DNAH5, TMEM126B, SPRED2, SLC4A1AP, SLC6A3, FLCN, PDGFRL, PRKAR1B, ESYT3, FNIP2,
ILDR2, IL15, INTS15, ABCA7, SPA17, SRP72, HES7, NMBR, MPI, ANKRD29, PTPDC1, TMEM156, ACO1, AVL9, LGALSL, POLB, MPRIP, UBE2K, UCHL3, CCDC90B, CRABP2, CLDN10, ATP10A, TBC1D9, TAS2R9,
DNTTIP1, GAS8-AS1, GPR45, TMEM106B, P2RY13, TSGA13, TMEM212, CEP135, TSSK4, AADAT, POLR1F, CCDC70, TAAR3P, C4orf46, XRRA1, KLHL2, CXCL13, TBKBP1, LOC100505938, NT5C1B, NIPSNAP2, RNF133, JCAD, LINC01816, ELMOD1,
CAPN2, HACD3, MYO9A, CCL13, METTL3, NAT16, SGPP2, ZSWIM2, OAT, OR2W1, FUCA1, COMMD1, CEP72, NFU1, C1GALT1, LINC00028, SPAG1, SMIM19, CHRNB1, ELF2, VDAC3, TRAV39, PWRN1, TOMM7, MYO19,
KLHL5, VPS50, RPA3, ALOXE3, INTS14, TRBV10-2, RASSF10, SEMA4B, CDIN1, EIF6, FGF23, MRPL15, DGKH, MEP1B, HAUS2, CIB2, PDE8A, PAK6-AS1, ERICH5, RTL8A, DAGLB, ANAPC4, SPEF2, OR5J2, TPX2,
ERLEC1, ARHGAP44, TRPV5, GATB, LOC100286925, GK2, DAP3

Low expression (236):
API5, FBXO8, HMGB2, TTC17, CEP44, KIF17, SAP30, KPNA6, MTLN, ZCRB1, RPS6, SSTR1, GALNT7, UBXN6, PA2G4, SLC27A1, RBBP4, TXLNA, PET100, MMADHC, UBXN4, AKR1A1, LOC155060, EDA2R, SEC24C,
RCC2, SLC35H1, ZNF24, CCNT2, ZNF282, ING4, TSLIG1, PFDN5, HAPSTR1, TREML4, SYCE1, GPD1, LMX1B, PSME3IP1, EPS8L3, SLC38A1, TAF1, DELE1, NDUFA2, SF3A3, SPOPL, LOC100507562, LSM14A, IFT74, YAF2,
PSPN, ATP5MC2, SCTR, HNRNPA3, COX7B, TPPP3, HAS1, EIF3I, BSDC1, KDM5A, NEIL3, ARID2, ATAD2B, WNT4, SET, RABEP2, ALKBH3, ZNF436-AS1, SCAF11, SHANK2-AS3, GSPT1, RAB3GAP1, ZSCAN10, SCNN1D, TCEAL2,
SLC38A2, TPO, MAZ, ZNF41, RBM3, ACADL, CLDND2, C2orf68, MOGAT3, LOC727924, LOC286437, KAT6B, TNRC6B, MFAP3, NFATC2IP, EIF4EBP2, TMEM164, PRKAG1, DAZAP2, PRPF38A, TRAV34, CNOT8, NUCKS1, TUBGCP6, CATSPER2,
RBM8A, SEPTIN1, RAB14, PPHLN1, LOC100128751, HNRNPK, LOC100128993, PPP3CB, AP3M1, PEBP1, C12orf75, S100A14, B4GALNT1, NACA, PHGDH, NFYC, FBXW9, RAB36, SIRPA, IDI2, CTCFL, ACOT9, LGALS9, SBNO1, ELP2,
LOC729296, DDX49, LMO4, IL36G, NCR1, MAP2K2, B3GAT3, NEFH, GSDMC, SPZ1, CXorf38, BCAS3, CCRL2, BIVM, ARL6IP4, GABARAPL2, ZNF271P, THAP3, RSPO3, EPC2, RPL13A, LY6G6F, RNF114, HELZ, RPL3,
RPL11, CHRM4, TMEM64, KCMF1, SLU7, TMEM222, CDPF1, CSAD, BFAR, NKPD1, NCR2, ZBTB6, TH, GDAP1L1, USP7, GJB1, TOMM20, FAM193B, LELP1, LRRC37A5P, R3HDM1, RPS24, CBX5, CHRNA3, TBX22,
PRRC1, CYP4B1, USP9X, WHR1, FAM76A, MAGEA4, VANGL2, ZNF746, LRRC23, FBXL9P, CALCOCO1, IKZF4, FUOM, DMAP1, PGRMC2, INO80C, GNE, IK, ZFAND5, COLEC10, KDM4A, ATP13A3, ZNF837, GPR137B, C18ORF21,
ADI1, TAF11, NCOR2, AK8, SP1, CAAP1, CLC, SUDS3, ZNF397, GDAP1, RPL15, MRPS18C, MRPL35, ATF5, PSAT1, CDKN2A-AS1, FHIP2A, LEO1, PTP4A2, RANBP10, XRCC1, HSBP1, SUMO1, TRPC5, PLAA,
CEP41, FAM168B, TRPM1, CSNK1A1, JARID2, NDST2, PURA, LEFTY1, MELK, TMEM80, LAT
